Organism: Homo sapiens
Source: Gene Ontology annotations
Aspect: molecular function
Evidence codes: IDA direct assay; IMP mutant phenotype; ISS sequence or structural similarity; TAS traceable author statement

Genes annotated directly (10):
- ACTN2 (actinin alpha 2): enables, IMP (has input KCNA5) PMID:10812072
- ANK2 (ankyrin 2): enables, ISS (occurs in cardiac muscle tissue of atrium; has input CACNA1D) PMID:21859974
- ANK3 (ankyrin 3): enables, ISS (has input SCN5A; occurs in cardiac muscle cell); ISS (has input SCN5A; part of positive regulation of membrane depolarization during cardiac muscle cell action potential)
- ARFGAP2 (ARF GTPase activating protein 2): enables, IDA (has input STING1; part of positive regulation of cytokine production) PMID:39947179
- CACHD1 (cache domain containing 1): enables, IDA (has input CACNA1G) PMID:30181139
- FHL1 (four and a half LIM domains 1): enables, IDA (has input KCNA5; part of positive regulation of potassium ion transport; part of regulation of atrial cardiac muscle cell membrane depolarization) PMID:18281375
- NHERF1 (NHERF family PDZ scaffold protein 1): enables, IDA PMID:9560162
- PRKACA (protein kinase cAMP-activated catalytic subunit alpha): enables, TAS (occurs in heart; has input RYR2) PMID:23507255
- RANGRF (RAN guanine nucleotide release factor): enables, IDA (has input SCN5A) PMID:18184654
- SMDT1 (single-pass membrane protein with aspartate rich tail 1): enables, IDA (has input MCU) PMID:31080062; IDA (has input MCU) PMID:32315830; IDA (has input MCU) PMID:33296646

Further genes annotated to more specific terms (9):
ABCC9, AKAP9, AKT1, GNB1, GNG2, LRRC26, LRRC38, LRRC52, LRRC55

GO term: channel activator activity
Direct interaction with a channel (binding or modification), resulting in its opening. A channel catalyzes energy-independent facilitated diffusion, mediated by passage of a solute through a transmembrane aqueous pore or channel.
Identifier: GO:0099103
Synonyms: channel gating activity
Parent terms: is a channel regulator activity; is a transporter activator activity
Child terms with annotated genes: potassium channel activator activity (11)
